Organism: Homo sapiens
Source: ChEA3, literature ChIP-seq library
Content: genes bound by the factor in one published ChIP-seq study

Putative targets (1512):
PIK3C2G, TMF1, ITLN1, CDKN2C, GLRA3, MGAT4C, LEPR, OR51F2, MTERF1, ALCAM, PCDH11Y, MAT2B, POSTN, CDC42BPA, PCMTD1, FAM229B, CLEC18C, CFHR4, SULF1, NR3C1, DIAPH3, TPH2, PTPRC, PCDHA3, ADGRL2,
ELAVL4, PLAC4, OR4K17, FMO9P, DMD, COQ3, LIPF, NIPSNAP3A, OR10T2, ADAM9, OR5D18, CPB1, ELMO1, GOLGA1, ITSN2, IER3IP1, ANKS1B, CAST, LGR4, CARTPT, OSGEPL1, DAB2IP, IFRD1, PCDH10, OR11H4,
RPL31, TUT4, STAP1, LAMA2, PCDHA11, HECTD2, KLHL23, NXPH1, CCDC66, AGR2, CRISP3, INSL6, EREG, BET1, ROBO1, TSPYL5, LIPJ, REEP3, OR51E2, PRKAA2, SPAM1, R3HDM1, RFX6, CBL, NBEA,
ATXN1, SACK1B, GTF2B, ANGPTL3, OLFM3, MTTP, GABRB1, CAND1, PTGER3, HBS1L, BLZF1, IFNA2, IKZF3, INSM2, CHD9, OMG, GEN1, SOCS4, PITX2, OR2W3, DNM3, CCL23, ATOH7, OR5J2, TRPA1,
NCOA1, SMC4, OR4N5, PPP2R1B, GABRA1, FN1, COBLL1, SP3, CEP170, ADH1B, SHROOM3, SECISBP2L, FHL5, RHAG, REG3A, BBS7, CEP76, B3GALNT2, GPR75, ARPP21, OR8K3, UTP15, UBE3A, POU6F1, COMMD3,
KLHL28, MTREX, SNTG1, GRIN3A, BANK1, ADAM21, FERD3L, COIL, ANXA5, GOLT1B, TDP2, OR2L13, USP45, ECM2, PNMA2, EMCN, LMOD3, PLSCR2, DCBLD2, OR10R2, SLC1A3, VPS45, KCNJ2, IFT57, SAMD7,
SEMA3A, KCNN2, DIP2A, OR4K14, SMR3A, PHTF2, LRRC7, LSM6, DMTF1, TMEM67, SCN3A, SACS, DNAH7, SPRR2F, TOR1AIP2, IL15, NCAPG, KLRC4, A4GNT, ZNF714, OR51Q1, RAB14, EGLN1, LALBA, HRH4,
GMNN, GTPBP10, ATP5PF, IL2, LCP1, DCP2, TMEM156, TET2, HSPA14, FKBP5, TRPC6, OR9K2, OR8A1, GPR12, ESR2, MCPH1, IRX1, KLHL1, KRTAP19-6, HS2ST1, NRP1, CA8, TEX12, SLITRK6, ADAM2,
SLTM, KLRG1, VAT1L, GPR22, SAMD4A, CFHR3, OR4C15, TAAR6, TWIST1, STX19, OR1S2, TMOD3, SLCO6A1, MEOX2, PCDH15, PDE4DIP, MPZL2, PRKACB, SNX10, KRTAP23-1, PCDHB3, AMY2B, FSTL5, MYLK2, ADAMTS1,
EPYC, SLC35A1, GPM6A, DYRK1A, NPAS2, ZKSCAN8, TAB2, DIRC1, CD2AP, RGL1, CER1, MND1, CRLS1, MATCAP2, OR14A16, MBNL1, TAS2R20, DCAF6, COL5A2, BHLHE22, HTN3, OPN5, AKAP7, ADH1A, HELLS,
MMRN1, POPDC1, OGN, DPM1, EEF1E1, MCTP2, DERA, CFH, NEBL, LRP1B, OR52N4, CARD6, KCTD8, KITLG, SGO2, BMI1, F13B, DKK1, PPARGC1A, MCTP1, SPTA1, CCNG1, CREB5, OR52D1, GABRA2,
CCDC102B, IFNA8, ZC3H6, F11, RFESD, ZNF678, ALDH8A1, ATXN7L1, NAV3, MACC1, ANKEF1, FARS2, PROKR2, SPRR2D, ARHGAP11A, TOM1, SNX3, ENPP2, GNAS, SLC30A9, NUMB, NFIB, LHCGR, NEK7, CPEB4,
MUCL1, NEUROD4, OGFOD1, HSFY2, TNNI3K, LMAN1, ACKR4, ACVR1C, KCTD9, GRM1, OR8I2, DUS4L, KLRC1, POU2F1, SPOP, SEMA3D, GATB, MYO6, VCAN, TPT1P8, STIM2, ESM1, CCPG1, HOMER1, KIN,
RAB11FIP2, OR8G1, AGMO, LRRN3, POU1F1, TMPO, OR8H1, NIPAL1, H2BC4, FPGT, SPART, DST, AGL, TAS2R16, KCNB2, WBP11, POT1, SPOCK3, MAP2, PPP1R3A, ARHGAP24, CALB1, KCNJ3, ROCK1, PHC1,
MANEA, CD84, CLDN8, LSM14A, TRIM2, PALLD, PLN, OR8K5, COL1A2, ADGRG7, DLX5, PIK3C2A, DENND4C, IL5, JRKL, GDI2, OR6C6, CD36, ZNF281, MTHFD2L, ZDHHC6, TSHB, RPE, SKIC8, RIMOC1,
PPP3CC, WNK1, NR2E3, RUNX1T1, EIF4G3, TMEM65, CLCA3P, TCP11L2, FOXJ2, STARD3NL, SCG2, ABCB1, KLHL31, GBP7, CADM2, ZNF337, ADRA1A, PPP1R1C, PEG10, PRMT6, EGFLAM, TRAT1, PTPRO, ZFYVE9, POLG2,
PIK3C3, VPS37A, RALA, AREL1, WDR64, SLC26A3, NPR3, DARS2, KIAA1958, RNF2, P2RY14, CCDC50, KLB, GPR171, MTUS1, CDH12, TMEM140, HORMAD1, OR6F1, OR13G1, DENND1B, CRIPT, VPS54, PSMA2, ZSWIM2,
OR4K1, HSPA2, IL6, ASB5, MAN1A1, LRRIQ1, C2orf66, IL18R1, TWF1, MIPOL1, CAMSAP2, PTPN21, OR10Q1, PCSK2, MAPK10, DAPK1, GCG, SNRK, UTRN, EPHA7, COX18, TRIM68, DIS3, AKR1C3, SOX5,
TRPC7, OR1C1, ZNF106, NRXN1, COG5, IL7R, OR5I1, CP, HNF4G, OR13C8, CPA3, ZC3H15, ZNF804A, MYL1, PCDH9, KLF14, NT5C3A, SOS2, RAB3C, BTBD9, OR10J3, GGNBP2, MAB21L1, PROK1, CEP112,
SLC13A1, FAT4, EVA1A, HERC5, ENPP5, ANLN, NEO1, LONRF1, UCK2, KLRC3, MAP4K5, EML1, SRY, TMEFF2, AIMP1, ADCY10, ZNF592, SMC6, ADAM10, PDC, PSMC6, FAP, CSNK1G3, DYNLT5, GRM8,
SPO11, SPCS3, PLEKHA1, GALNT3, OR8H2, MLLT3, PM20D2, SMAD2, RORB, MBTD1, ATP6V1A, FBXL20, KRTAP19-7, PCSK1, MYCT1, EVI2A, CBLB, EEF1AKMT1, ABCA10, DNAJC10, FOXA1, SGCG, FOXP2, MMP26, TFPI,
EXTL2, RTN4, OR2T33, ATG4C, TAF2, CEP290, PELO, CDH8, GABRA6, TNFRSF19, RAD54B, DGKE, RAB28, NUDT6, FGG, B4GALT6, CDH10, OR6K2, ASIC5, KLHL5, MAGOHB, TNPO1, BMX, AMELY, OR5D14,
IFNA1, CH25H, OCIAD1, PIGK, MGAT4A, PLAG1, NKIRAS1, NPHP1, MANBA, LIN7A, TTC6, CASP5, OR14I1, CLEC4E, MRPS30, IRX5, ZEB2, PGLS, AMD1, CRYGB, OR14C36, LUM, SAMTOR, GFRAL, SELE,
B3GAT2, ALB, SST, PHIP, OR2B6, GPSM3, TNFSF11, LUZP2, ZBTB1, UBE2Q2, MAPK8, HFE, GANC, KIF23, SNCA, HEY2, MEF2A, RNF146, OR52A5, DBX2, RUNDC3B, OR5P2, TAAR9, IRS2, ETFRF1,
PRPF39, SULT1B1, AHR, SLC7A2, GLIPR1L1, LECT2, RGS13, H2AC25, OR6C70, FGF7, DPH3, AASDH, KRT10, RLN1, KLHL24, ZZZ3, CNOT2, FZD1, EBF3, ZNF488, ADAMTS20, HBE1, PLCB4, BMPER, KICS2,
UGT8, CSRNP3, DNER, CLDN18, POU4F2, KLHL2, KCNV1, GOLIM4, OCLM, TAC1, SLC35B3, CACNA2D1, PCDHA12, ASXL2, NMU, SLC6A15, OR6N1, PLA2G4A, TMEM178A, SLCO1B3, PUS7L, RNF24, ZNRF2, OR4K5, ANGPTL1,
FGB, OR4E2, S100B, BCHE, CCDC88C, YBX3, ELF2, COMMD10, ALG14, RGS12, CASQ2, LMO4, KCNV2, ASPN, CADPS2, DIP2C, JAZF1, P4HA1, OR10G7, NDST3, DTNA, GNAL, DNAH9, CXXC4, PYHIN1,
IBSP, PDZRN4, NALCN, ATP11B, WDFY3, TCF12, FAM13C, CCDC91, G2E3, SLC30A8, LONRF2, BBX, SPINK6, ZNF397, BICD1, METTL15, PTPN13, HNRNPA2B1, ADAMDEC1, KLKB1, MEIOC, MRPS18C, JAK2, ING1, CDKN2B,
KLHL32, AGPAT4, IL7, INPP5K, AMPH, EDNRB, KRTAP19-2, OR4K2, CHRM2, PPP4R3A, TLE1, NNT, MBIP, OR5H2, FBXL5, CYTIP, SEPSECS, GYPC, ERAP2, SERPINI1, GYS2, BTBD3, MMP13, VCPIP1, FBXO30,
CCDC89, TPR, CCDC141, ARHGAP32, OFCC1, MC4R, TRAPPC10, RNF180, UBE2U, EYA1, ZNF451, WNT8B, SREK1IP1, CTBS, SLC17A8, OR4C11, MECOM, TRAM1L1, DNAJC24, SCG3, SYNJ1, ARRDC3, NEUROD6, BIRC3, SEM1,
MBNL2, TSC22D2, ALDH1A2, JCHAIN, NMBR, NLGN1, ABLIM3, GPR18, RNF6, ANKRD50, NARS1, AFTPH, FASTKD1, KRT24, ARL15, ITPRID1, CAMK2D, SLC10A4, SYNE2, SPICE1, ADH4, BRINP3, MROH2B, ATP13A3, SMARCE1,
PTCD2, KLF9, HNMT, PDGFD, OR14K1, RRH, PHLPP2, GNRHR, OR52A1, KRT20, DNAJC1, PPP1CB, KLF12, MTX2, RGS18, SULT1C3, IMPG2, IPO11, CSN2, USP8, RHOBTB3, MOXD1, TGFBR2, TRAFD1, ERI2,
PIK3CB, SLC38A9, ATM, PSMA8, EVI2B, ZMAT3, H4C11, FBXO28, MPPED2, CACNB2, PHYHIPL, KRT33A, UTS2, PLAAT1, SON, INVS, PKIB, COL19A1, PSMG1, OR4L1, EFCAB3, IGSF11, ZNF599, KRR1, CSN1S1,
TBX4, PTGS2, SGCB, FGF20, ARSB, CETN3, AP3B1, CLRN1, CRKL, GULP1, RANBP2, ARHGEF38, THBS4, OR11H6, PFN2, RNF19A, STX7, CCDC71L, PUM3, SREK1, RGS6, KRT28, ADH6, TSG101, SLC7A11,
OLIG3, STMN2, RNF217, CCNA2, BAAT, GPR63, CDK8, OR5K4, TMED5, PCDHB4, NETO1, SDCBP, LHX8, PLAC8, PJA2, NEXN, ZNF615, GNRH1, TAAR8, FGD4, DHX57, OR8J1, NFYB, PRKAR1A, GAR1,
CSDE1, DSG1, MEP1B, TESPA1, GABRG1, OR2T8, INPP1, RABGAP1L, PF4, CCDC112, GUCY1B1, FKBP7, ADGRF1, DAB2, RPRM, MYO3A, SYCP1, HIVEP2, GRIA2, FHL2, SLC35G2, ASPH, RIMS2, PKIA, BATF,
EPHB6, PON3, SLC26A7, MYF5, UBE2E2, LRRFIP2, EIF4G2, PHF3, GRIK2, CLDN16, SLC17A3, GPATCH2, CD47, NTS, HBD, PREX2, ABCD2, KANSL1L, CREM, SYT4, KCNH7, KLHL41, TMEM196, LXN, HEATR5B,
RFPL4B, NUP153, PPP1R14C, ZNF365, ALS2, DCAF4L2, EXOSC8, TYR, PAG1, OR10G4, PLEKHA8P1, OR8J3, RERG, HDGFL1, BCO2, ABCA3, AKT3, UBE2E3, PCM1, KLRF1, OPA1, SAMSN1, ZNF79, UGT2A1, INTS2,
PDE1A, CA1, PAPPA, GALNT13, GALNT1, RCBTB1, TAPT1, FABP4, GOLGB1, QRSL1, WDR49, DYNC1LI2, OSTC, SLC4A10, CTTNBP2, BZW2, CEP162, ABCA9, LMBRD2, SNORA13, DLAT, SLC38A6, PCED1B, ZNF709, PURG,
CSN3, YTHDF3, PMCH, EAF2, SP4, TMPRSS11D, CELF2, FANCL, SLITRK3, PERP, PLD5, NGEF, CNTRL, ARHGAP29, SERTAD4, DNAAF4, DNAH12, OR56B4, SYNE1, APPL1, KRT26, BMP5, ZFHX4, PLAA, OR2B3,
VNN2, SETDB2, ANXA1, ARID2, SPMIP10, ZBBX, NMD3, CSMD3, TXN, TSGA10, RAP2A, SUV39H2, TMPRSS11F, OR5T2, ADGRB3, NEK10, NOVA1, GJA10, FGL1, CHODL, PCDHB2, WWC2, LRRTM4, TTBK2, NECTIN3,
PDLIM3, CA13, AKAP12, EPHA3, IRAK1BP1, TRPM8, PDCD6IP, ATP2B1, EPB41L4A, HTR2B, AKAP9, MNDA, ADH1C, COLCA1, AFG1L, CNTNAP5, OR10A7, ARFIP1, CLRN3, ICA1L, PPARG, MACROH2A2, HESX1, SLC39A9, IGF2BP3,
SLIT2, ING3, SPRY1, MITF, OXCT1, DDIAS, PGK2, UCP1, DHX32, P2RY12, PLCL1, OR13F1, IMPG1, CDK6, CLEC2B, CCNE2, IL9, RNPC3, LYST, FNDC3A, TMPRSS11B, SLITRK5, MATN3, EXOC5, AADACL2,
STXBP5, NR4A2, RSBN1, OR5B3, VPS29, SPATA7, OR6K6, MAB21L2, NRG4, TFEC, ZPLD1, ARIH1, ABCA5, ZBTB41, ITK, SI, ZNF438, CHEK1, SCHIP1, PCDHGA10, GCLM, PTPRR, TMEM38B, ITGB3BP, DTWD2,
IFI27L2, CFHR5, RBM46, TMED3, GPR15, MSMO1, CEP44, ITGB1, CXADR, WASF3, RNF38, HMGB2, TAS2R50, ROS1, HOXD8, RXFP2, MAP4, MIER1, GRID2, REL, PDP1, KCND2, GFI1, ATF2, SEC61A1,
CTSG, OR52N2, RGS1, CLASP2, CAB39L, SLC25A27, H3C4, OR2T10, PTDSS1, KCNQ5, TFB1M, TMX4, CGGBP1, CSNK1A1L, DCDC1, SOX6, DNAJC3, QTMAN, PARD3B, ODAM, NUDT3, ITGB8, GPR37, RASAL2, REG1B,
KHDRBS2, TMSB4Y, FABP2, SERPINI2, OR8B12, KRIT1, SENP6, SLC4A4, SUCNR1, SPP1, ADAMTSL1, CISD2, SYT1, PDHA2, C7, ATF7IP, OR10H4, ABRAXAS2, MS4A7, GPR65, TMEM17, TMEFF1, DPP10, FBXW7, MMP7,
ANKRA2, PPA2, DAOA, HMGA2, COL3A1, OPRM1, PEX1, UBXN4, PTN, RNF43, OR4C16, CCDC34, ETAA1, VMO1, TRHR, TAS2R9, GSDME, GFM1, PLRG1, RAD23B, GPSM2, CFAP20DC, ANKRD49, PARM1, HDAC2,
ELAVL2, HTR4, CCNC, MTCL1, THAP1, SRPK2, TFAM, PRDM10, FGFR1OP2, AGBL3, COLEC10, ITGA8, CRY1, SNX14, COMMD2, GNG2, DRC8, MAD2L1, SLC16A7, RAB3IP, COX17, OR2K2, KBTBD8, PACRG, H2BC12,
OR13C3, WASL, FRMD6, CPO, KCNC2, HTN1, RFX3, FABP7, TM4SF18, STON2, NDST4, MICAL2, FANCI, SRD5A2, PKD2, WARS2, MET, CHD2, UBE2K, CFAP36, OR5M9, MKX, ZHX1, ORC4, MEF2C,
KIF2A, SLC25A36, SSH2, SAV1, AHI1, WASF1, RNASE9, TBC1D23, NIPBL, GMPS, EMC2, RICTOR, IFNA21, WAC, RAD17, BTG4, PSKH2, AK9, RB1, OR52A4P, TBL1Y, CRNKL1, BACE2, DYNC1LI1, TMEM237,
CBLL1, MTUS2, LCE2D, KLRK1, LPAR6, COL10A1, PRR16, ABCA6, LSAMP, RELCH, FNBP1L, RGS2, ANO4, MSTN, CDH9, RGS5, FAM124A, H3C10, OPRPN, CDK1, OR10X1, CALCRL, MAF, UFL1, LUC7L2,
CHST9, DLC1, FUT9, APC, EYS, SIAH1, LCE1A, UBA3, HBB, HYCC2, PALS1, XKR3, SMARCAD1, MAS1L, STK31, LIN28B, NAA16, PSMB2, PLSCR4, CCDC14, PCDHB10, MRTFB, FHIP2A, MIB1, OR2W1,
SLC2A12, OR5K2, ANXA10, GPRC5D, CCDC82, TEKT5, CNTNAP2, CCDC81, ATAD1, DEFA5, KCNMB4, SULT6B1, ST6GAL2, FGF14, RELN, UNC5D, PIEZO2, MME, GSK3B, AGXT2, ATP13A4, CNTN5, UFM1, CCNH, SLC60A2,
OR51S1, ST8SIA4, TAS2R10, RNF32, ZNF639, CNTN1, HBP1, SOD2, DYRK2, TRDMT1, OMD, CPB2, STYX, CTNNB1, OR13C2, UBR3, GAS2, KLHL20, FTMT, STXBP5L, TMEM182, ZRANB1, INPP4B, HOATZ, MED13L,
LNPK, BMPR1B, AFP, FOXP1, CIBAR1, BDP1, OR6M1, SLC7A1, SCGN, STX16, TRPS1, GIN1, ETV1, OR5AS1, SPAG6, GPC5, LAMTOR3, OR8U1, ABHD10, ANGPT1, LRRC49, SEC24D, ANKRD13C-DT, TAS2R7, ATP2A2,
CYB5R4, OR9A2, EPGN, SOX2, MNAT1, POTEA, TRIM55, NHLRC2, OR5AC2, FBXO8, ADAM22, ABHD3, XPC, PDE10A, AFM, EXOC6, RXYLT1, COL11A1, WNT16, USP10, CPED1, NUP54, MAP2K5, TAOK3, MTPN,
SGCE, DIXDC1, RTKN2, OR5T3, RARB, DCN, SERPINB2, EML5, ELP4, INTU, CORIN, PPP1CC, UBTD2, UBE2D3, DNAJB14, TRIM41, SLAIN1, STXBP3, CHL1, IAPP, FSHR, CHORDC1, TFAP2B, NOX3, HNRNPDL,
CCNB2, ADNP, PRKD3, ANTXR2, H4C12, KLF5, IL6ST, OR5V1, MLF1, NAALADL2, DCAF10, PEX2, BAZ1A, PPP3R1, SOWAHC, TAF15, NCAPG2, OR52E8, TAAR2, BASP1, SCN4A, HIF1A, ICA1, SH3GL2, KTN1,
SPDYA, OR2F2, SLF1, KRTAP20-2, IARS2, DNAJC12, L3MBTL4, PIM1, RAP2B, DNAJC13, DCUN1D5, OCLN, GSTCD, CKS2, RERGL, TOX, TMTC3, OR8H3, CSPP1, LIAS, NRG1, JAKMIP2, HAO1, CNGB3, HTR1A,
GJB7, HTR1F, ECT2, NPVF, HIPK1, PRDM2, ANKRD13C, CDKN2A, IRAK4, PTPN22, XRN1, PPP3R2

Experiment (factor, PMID, method, cell type, species): POU3F2 20337985 CHIPCHIP 501MEL HUMAN
